# valyl-tRNA aminoacylation

Organism: Sus scrofa
Source: Gene Ontology annotations
Aspect: biological process
Evidence codes: IBA biological aspect of ancestor; IEA electronic annotation

The process of coupling valine to valyl-tRNA, catalyzed by valyl-tRNA synthetase. The valyl-tRNA synthetase is a class-I synthetase. The activated amino acid is transferred to the 2'-OH group of a valine-accetping tRNA. The 2'-O-aminoacyl-tRNA will ultimately migrate to the 3' position via transesterification.

Genes annotated directly (2):
- VARS1 (valyl-tRNA synthetase 1): involved in, IEA; IBA
- VARS2 (valyl-tRNA synthetase 2, mitochondrial): involved in, IEA; IBA

Identifier: GO:0006438
Parent terms: is a tRNA aminoacylation for protein translation
